postsynaptic endocytic zone
Mus musculus, Gene Ontology annotations

A stably positioned site of clathrin adjacent and physically attached to the postsynaptic specialization, which is the site of endocytosis of post-synaptic proteins.

Identifier: GO:0098843
Parent terms: is a cellular anatomical structure; part of postsynapse
Child terms with annotated genes: postsynaptic endocytic zone membrane (2)
Aspect: cellular component
Evidence codes: EXP inferred from experiment; IBA biological aspect of ancestor; IDA direct assay; IEA electronic annotation; IMP mutant phenotype; ISO sequence orthology

Genes annotated directly (5):
- Cltc (clathrin heavy chain): is active in, EXP (part of glutamatergic synapse; part of hippocampal formation) PMID:17028301; IDA (part of glutamatergic synapse; part of hippocampal formation) PMID:17028301; IDA (part of glutamatergic synapse; part of hippocampal formation) PMID:32341099
- Rnf216 (ring finger protein 216): is active in, IBA; ISO
- Ap2a1 (adaptor-related protein complex 2, alpha 1 subunit): is active in, IDA (part of glutamatergic synapse; part of hippocampal formation) PMID:32341099
- Caly (calcyon neuron-specific vesicular protein): is active in, IEA; ISO
- Clta (clathrin light chain A): is active in, IDA (part of glutamatergic synapse; part of hippocampal formation) PMID:17880892; IMP (part of glutamatergic synapse; part of hippocampal formation) PMID:17880892; ISO

Genes annotated directly: is active in, ISO (8):
Amph, Dnm2, Epn2, Nrn1, Picalm, Pick1, Sh3glb2, Syne1

Genes annotated directly: is active in, ISO; IEA (5):
Ap2b1 Eps15 Fcho1 Hip1r Itsn1

Further genes annotated to more specific terms (2):
Dnm3, Rab5a
